enchondroma
Homo sapiens, Harmonizome dataset HPO Gene-Disease Associations

A solitary, benign, intramedullary cartilage tumor that is often found in the short tubular bones of the hands and feet, distal femur, and proximal humerus. (Human Phenotype Ontology, HP_0030038)

Link: http://compbio.charite.de/hpoweb/showterm?id=HP:0030038
Set type: phenotype
Association: gene-phenotype associations by mapping disease genes to disease phenotypes
Measurement: association by data aggregation

Genes (8):
- POLR1D (RNA polymerase I and III subunit D)
- PTPN11 (protein tyrosine phosphatase non-receptor type 11)
- ACP5 (acid phosphatase 5, tartrate resistant)
- TCOF1 (treacle ribosome biogenesis factor 1)
- POLR1C (RNA polymerase I and III subunit C)
- IDH2 (isocitrate dehydrogenase (NADP(+)) 2)
- IDH1 (isocitrate dehydrogenase (NADP(+)) 1)
- RMRP (RNA component of mitochondrial RNA processing endoribonuclease)
